Organism: Homo sapiens
Source: Harmonizome dataset DISEASES Text-mining Gene-Disease Association Evidence Scores
Set type: disease
Association: gene-disease associations from automated text-mining of biomedical literature
Measurement: association by text-mining

Genes (24):
- LAX1 (lymphocyte transmembrane adaptor 1)
- LTF (lactotransferrin)
- CCL15 (C-C motif chemokine ligand 15)
- RNASE3 (ribonuclease A family member 3)
- CMA1 (chymase 1)
- CCL13 (C-C motif chemokine ligand 13)
- FPR1 (formyl peptide receptor 1)
- LYZ (lysozyme)
- TIMP2 (TIMP metallopeptidase inhibitor 2)
- CCL11 (C-C motif chemokine ligand 11)
- IL6R (interleukin 6 receptor)
- ICAM1 (intercellular adhesion molecule 1)
- CD79A (CD79a molecule)
- NELFCD (negative elongation factor complex member C/D)
- CD55 (CD55 molecule (Cromer blood group))
- CXCL8 (C-X-C motif chemokine ligand 8)
- CD4 (CD4 molecule)
- CXCL9 (C-X-C motif chemokine ligand 9)
- TF (transferrin)
- CSF2 (colony stimulating factor 2)
- C5AR1 (complement C5a receptor 1)
- GAPDH (glyceraldehyde-3-phosphate dehydrogenase)
- IL2RA (interleukin 2 receptor subunit alpha)
- NR3C1 (nuclear receptor subfamily 3 group C member 1)

Gene list: papillary conjunctivitis
